mir218
Homo sapiens, Harmonizome dataset GeneRIF Biological Term Annotations

Set type: biological term
Association: gene-biological term associations from literature-supported statements describing functions of genes
Measurement: association by literature curation

Genes (26):
ADAM9 BIRC5 BMI1 CDH2 CDK6 CIP2A EZH2 FBXW8 GJA1 HMGB1 IKBKB KIT LASP1 LEF1 MIR1-1 MIR133A1 MIR218-1 MIR218-2 MIR7-1 PTK2 RICTOR ROBO1 SH3GL1 SLIT2 TGFB1
TPD52
